heterophilic cell-cell adhesion via plasma membrane cell adhesion molecules (GO:0007157)
Drosophila melanogaster, FlyEnrichr library GO Biological Process 2018

Set type: genes annotated to a Gene Ontology biological process

Genes (28):
- beat-Ic (beaten path Ic)
- beat-Vc (beaten path Vc)
- sns (sticks and stones)
- N (Notch)
- hbs (hibris)
- Itgbn (Integrin betanu subunit)
- beat-Ia (beaten path Ia)
- ItgaPS4 (Integrin alphaPS4 subunit)
- if (inflated)
- kirre (kin of irre)
- ft (fat)
- ItgaPS5 (Integrin alphaPS5 subunit)
- beat-VI (beaten path VI)
- beat-IIa (beaten path IIa)
- beat-IV (beaten path IV)
- glec (gliolectin)
- beat-IIb (beaten path IIb)
- mew (multiple edematous wings)
- ds (dachsous)
- mys (myospheroid)
- beat-IIIa (beaten path IIIa)
- scb (scab)
- beat-IIIc (beaten path IIIc)
- beat-VII (beaten path VII)
- beat-Ib (beaten path Ib)
- beat-IIIb (beaten path IIIb)
- beat-Vb (beaten path Vb)
- beat-Va (beaten path Va)
